# CREBL2 (cAMP responsive element binding protein like 2)

Organism: Homo sapiens
Source: ChEA3, GTEx co-expression library
Content: the 300 genes whose expression follows the factor's most closely across GTEx samples

Co-expressed genes (300):
MGARP AS3MT AKR1B1 CYP17A1 MAP3K15 CYP11A1 ABCB1 C2CD2 ZNF275 LINC01807 GSTA4 RDX SOAT1 SLC16A9 CYB5B KLHL4 EPHX1 GNPTG KCNK3 STAR CYP21A2 MAP3K5 ADGRV1 PEBP1 ALAS1
HSD3B2 FDX1 SCARB1 FDXR SLC23A2 GASK1B RGN BORCS7 RARRES2 CYP11B1 KCNN2 ALAD COX7A2L PYY2 ELP1 DHCR24 TMEM150C ASB4 CYB561A3 BABAM2 GNS LONP1 LMBR1 GSTA3 KCNJ5
LINC01502 LINC00887 C1QTNF1-AS1 AOX1 C8orf33 TM7SF2 AMHR2 RMDN2 ZNF280A GALM NR0B1 TBX3 DLK1 SLC40A1 APOE LINC02691 MRAP ZSWIM5 AADAC RIMS2 CLRN1 NR5A1 HS2ST1 NXPH1 SREBF1
GOLM2 CTNNAL1 PAPSS2 SNTB1 SEMA6A PEG10 LINC01778 MCF2 GSTA1 SLC16A2 WHRN ST3GAL5 SLC47A1 MCOLN3 TBC1D8B IDH1 CDH12 SARAF CTSA FAM43B CILK1 LRRN3 DDB1 SLC46A1 ZBED10P
CAMK1 TUSC3 FBXO9 FADS2 KCNG3 TCAF1 PPIAP46 MC2R PGRMC1 TMEM106B KCTD3 HACD3 RUNDC3B UNC119B UROD SMIM14 MGST1 AKAP7 TRUB1 AQP11 PDGFD SAT2 MTA3 BBS2 RBBP7
TPP1 CYP17A1-AS1 FNDC4 CERS2 KCNQ1 VEPH1 VWA5B2 TTC8 MCFD2 MPV17 ARMCX3 SMIM10L2A SLC8B1 PRDX3 TPD52L1 MTRNR2L5 FANCL ABCA1 USP51 PLBD2 CACNA1D SULT2A1 AP2M1 PEX3 MRPL49
PORCN LINC02363 SDC3 ABCF3 NCBP2L HDHD3 PRLR PEG3 MERTK SLC26A11 CCN3 ZNF503-AS2 GSTA5 LMBRD1 SOD1 CLPTM1 CELA1 IFITM10 MINAR1 TSPAN12 GOLM1 MSI2 NBPF1 ARHGEF40 DNER
CIMIP2B VAT1 AUH TKFC ACSS3 DNAJC12 HHAT CASD1 COBLL1 VSTM4 LRRC61 C4B TMEM209 RABL3 QPRT TMEM9 BST2 SCAP LINC01814 EXTL2 ABCC3 RHBDD2 GMPR2 SMARCA1 PLEKHA5
CDK20 BDH2 HSPD1 ACP1 GRAMD1B TMEM230 LINC01852 BEX3 KCNA4 CYP21A1P ALG14 EPB41L1 LRMDA TMEM138 DUSP16 ALDH3A2 ALKAL2 PRTFDC1 SPTSSA RAB31 MYO7A SGCE CHCHD2 MAGED1 ASPH
PARP3 HDAC8 CNNM2 VAPA QPCT DNAI3 KIAA1958 CUTA TRAPPC2L LRRC58 PHACTR2 FNDC10 TCTA NKIRAS2 LONRF2 ASTN1 TMEM200C SLC35G2 HIBADH NXNL1 ACSF2 POR SNHG33 ARMCX2 GJA1
ZMYM3 TBCA LINC00683 NRCAM SLITRK4 POT1-AS1 MISO1 ANKRD13C-DT LDAH HDHD2 PABPC5 MAP3K13 NLK NKAIN3 DDR2 JUN-DT NIT1 CDKN1C APP PRKCA TK2 MRFAP1 RAB22A PON2 MLEC
GATD1 CYP2W1 ZNF415 BSDC1 TMEM167A IREB2 CACHD1 NDN SNORA63E NAALAD2 RAF1 SELENOT ANO4 LYRM9 NEU1 SCD5 DCAKD OXR1 TMEM221 SERINC1 RBKS CNN3 SRP9 CYB5D2 PCCA
